Curated gene-disease associations, Comparative Toxicogenomics Database
Organism: Homo sapiens
Each line gives the genes, then the name.

LMBR1 (OMIM 186200) -> Syndactyly, Type IV
HOXD13 (PMID 24239177) -> Syndactyly, type 2
GJA1 (OMIM 186100) -> Syndactyly, type 3
HOXD13 (PMID 24239177) -> Syndactyly, type v
COL2A1 (PMID 25194622); HLA-B (PMID 12648975); POMC (PMID 8035395) -> Synovitis
SNCA (PMID 34332006) -> Synucleinopathies
HMGB1 (PMID 23146691) -> Systemic Vasculitis
SLC22A5 (PMID 17703373) -> Systemic carnitine deficiency
ZAP70 (PMID 8124727) -> T cell immunodeficiency primary
STAT5B (PMID 17030597) -> T-Lymphocytopenia
UNC119 (OMIM 615518) -> T-Lymphocytopenia, Idiopathic CD4-Positive
FOXN1 (OMIM 601705) -> T-cell immunodeficiency, congenital alopecia and nail dystrophy
CDC42 (OMIM 616737) -> TAKENOUCHI-KOSAKI SYNDROME
RBM10 (OMIM 311900) -> TARP syndrome
DNMT3A (OMIM 615879) -> TATTON-BROWN-RAHMAN SYNDROME
GDF2 (OMIM 615506) -> TELANGIECTASIA, HEREDITARY HEMORRHAGIC, TYPE 5
RNF125 (OMIM 616260) -> TENORIO SYNDROME
FLNA (OMIM 300244) -> TERMINAL OSSEOUS DYSPLASIA
GATA4 (OMIM 615542) -> TESTICULAR ANOMALIES WITH OR WITHOUT CONGENITAL HEART DISEASE
FIBP (OMIM 617107) -> THAUVIN-ROBINET-FAIVRE SYNDROME
SLC25A19 (OMIM 613710) -> THIAMINE METABOLISM DYSFUNCTION SYNDROME 4 (BILATERAL STRIATAL DEGENERATION AND PROGRESSIVE POLYNEUROPATHY TYPE)
TPK1 (OMIM 614458) -> THIAMINE METABOLISM DYSFUNCTION SYNDROME 5 (EPISODIC ENCEPHALOPATHY TYPE)
NUDT15 (OMIM 616903) -> THIOPURINES, POOR METABOLISM OF, 2
TAS2R38 (OMIM 171200) -> THIOUREA TASTING
ANKRD26 (OMIM 188000) -> THROMBOCYTOPENIA 2
ETV6 (OMIM 616216) -> THROMBOCYTOPENIA 5
SRC (OMIM 616937) -> THROMBOCYTOPENIA 6
MPIG6B (OMIM 617441) -> THROMBOCYTOPENIA, ANEMIA, AND MYELOFIBROSIS
GATA1 (OMIM 300367) -> THROMBOCYTOPENIA, X-LINKED, WITH OR WITHOUT DYSERYTHROPOIETIC ANEMIA
PROC (OMIM 612304) -> THROMBOPHILIA DUE TO PROTEIN C DEFICIENCY, AUTOSOMAL RECESSIVE
FOXE1 (OMIM 616534) -> THYROID CANCER, NONMEDULLARY, 4
HABP2 (OMIM 616535) -> THYROID CANCER, NONMEDULLARY, 5
CACNA1S (OMIM 188580) -> THYROTOXIC PERIODIC PARALYSIS, SUSCEPTIBILITY TO, 1
KCNJ18 (OMIM 613239) -> THYROTOXIC PERIODIC PARALYSIS, SUSCEPTIBILITY TO, 2
TRH (OMIM 275120) -> THYROTROPIN-RELEASING HORMONE DEFICIENCY
RLIM (OMIM 300978) -> TONNE-KALSCHEUER SYNDROME
LRP6 (OMIM 616724) -> TOOTH AGENESIS, SELECTIVE, 7
WNT10B (OMIM 617073) -> TOOTH AGENESIS, SELECTIVE, 8
GREM2 (OMIM 617275) -> TOOTH AGENESIS, SELECTIVE, 9
TCN2 (OMIM 275350) -> TRANSCOBALAMIN II DEFICIENCY
